jejunum
Rattus norvegicus, TISSUES (Jensen lab), knowledge channel; confidence from 1 to 5

The section of the small intestine that comprises the first two fifths beyond the duodenum and that is larger, thicker-walled, and more vascular and has more circular folds than the ileum.

Identifier: BTO:0000657
Parent terms: part of small intestine
Aspect: BrendaTissueOBO

Genes annotated directly (3):
- LOC108348323: confidence 4, UniProtKB-RC
- Cdkl3 (cyclin-dependent kinase-like 3): confidence 4, UniProtKB-RC
- Guca2a (guanylate cyclase activator 2A): confidence 4, UniProtKB-RC
